Apelin signaling pathway
Danio rerio, FishEnrichr library KEGG 2019

Set type: genes taking part in a curated pathway

Genes (175):
acta2 adcy1a adcy1b adcy2a adcy2b adcy3a adcy5 adcy6a adcy6b adcy7 adcy8 adcy9 agtr1a agtr1b akt1 akt2 akt2l akt3a akt3b apln aplnra aplnrb becn1 calm1a calm1b
calm2a calm2b calm3a calm3b calml4a camk4 ccn2a ccnd1 cdh1 egr1 gabarapa gabarapb gabarapl2 gna11a gna13a gna14 gna15.1 gna15.4 gnai1 gnai2a gnai2b gnai3 gnaia gnaq gnb1a
gnb1b gnb2 gnb3a gnb3b gnb4a gnb4b gnb5a gnb5b gng10 gng12a gng12b gng13a gng13b gng2 gng3 gng4 gng5 gng7 gng8 gngt1 gngt2a hdac4 hdac5 hrasa hrasb
itpr1a itpr1b itpr2 itpr3 jag1a jag1b klf2a klf2b kras lipeb map2k1 map2k2a map2k2b mapk1 mapk3 mef2aa mef2b mef2ca mef2cb mef2d mrasa mrasb mtor myl2a myl2b
myl4 mylk2 mylk3 mylk4a mylk4b mylk5 mylka mylkb nos1 nos2a nos2b notch3 nras nrf1 pde3b pik3c3 pik3cg pik3r4 pik3r5 pik3r6b plat plcb2 plcb3 plcb4 plin1
ppargc1a prkaa1 prkaa2 prkab1a prkab1b prkab2 prkacaa prkacab prkacba prkacbb prkag1 prkag2a prkag2b prkag3a prkag3b prkcea prkceb raf1a raf1b rps6 rps6kb1a rps6kb1b rras rras2 ryr1a
ryr1b ryr2a ryr2b ryr3 serpine1 si:ch211-132f19.7 si:dkey-206f10.1 si:rp71-17i16.5 slc8a1a slc8a1b slc8a2b slc8a3 slc8a4a slc9a1a slc9a1b smad10a smad2 smad3a smad4a sphk1 sphk2 tfam tgfbr1a tgfbr1b zgc:55558
